Phenotype: pulmonary parenchymal consolidation
Species: Mus musculus
Database: Mouse Genome Informatics, Mammalian Phenotype annotations of single-gene genotypes
Description: replacement of alveolar air by fluid (exudate/transudate/blood), cells (inflammatory), tissue, or other material, rendering the pulmonary parenchyma airless; consolidated tissue is more radio-opaque than normally aerated lung parenchyma, so that it is clearly demonstrable in radiography and on CT scans
Identifier: MP:0031113
Synonyms: lung parenchymal consolidation
Parent terms: is a abnormal lung morphology

Genes whose perturbation gives this phenotype (1):
- Cyrib (CYFIP related Rac1 interactor B): Cyrib<m1Ivdi>/Cyrib<m1Ivdi> PMID:31285585
